Organism: Homo sapiens
Source: ChEA3 tissue library, circulatory
Content: genes co-expressed with the factor in samples of this tissue

Co-expressed genes (300):
FAM181A, OR5A1, OR7G3, OR5BS1, RP11-3M1.3, RP11-1166P10.8, SNX3P1Y, OR3A5P, SETD6P1, CYCTP, DNM1P49, HMHB1, IFNA10, KRTAP9-8, OR7D4, REG3G, RP1-281E18.1, RP11-168J5.2, RP11-408E5.4, RP11-51L5.7, RP11-805L22.1, SOCS2P1, TRIM77BP, ZCCHC13, OR10G1P,
RP11-1H8.6, RP11-513D4.3, TRBV25OR9-2, KRTAP4-4, OR4A11P, OR8B8, IQCF5, GLYCAM1, AC011513.3, OR51A7, OR52E2, RP11-88L20.1, AC007908.1, KRTAP20-4, OR2T34, TPRX1P1, OR51G1, KRTAP6-3, OR51S1, TRAV7, OR2T29, TRAV25, HNRNPMP2, FAM236A, OR13H1,
IFNA14, TEKTL1, OR56A1, OR2T5, CRYGB, KRTAP19-3, OR4B1, GJB1, OR51A4, VN1R40P, SPPL2C, TAAR5, DEFB118, KCNK16, ZNRF4, CXorf66, PADI6, RP11-293B20.2, OR5D18, OR1M1, OR4K14, RP1-81D8.5, KIF2B, MSGN1, OR8K5,
RP1-200G19.1, OR4X1, FEZF1, OR4S2, PRM2, MRM3P1, OR2Y1, KRTAP10-8, OR2T3, KRTAP10-2, ACTRT2, SLC6A18, HTR1A, KIR2DL1, CST9, RP5-859I17.3, MRGPRG, TM4SF5, OR4D6, ISX, OR13A1, TCP11X1, IGHV3OR16-15, KRT76, CATSPER4,
OR4S1, BPIFB2, ATOH1, AC104451.2, ANHX, OR14A2, KLK12, OR10H5, FCN2, NXF2, KIR2DL3, CLDN25, FRG2EP, KRT85, RP11-216M21.9, KRT71, KRT33A, HOXD12, MRGPRX1, IGHV1OR21-1, OR8B4, KRTAP16-1, SLC6A19, OR52A1, CCT8L2,
OLIG3, LMX1A, INS, RETNLB, CRYGC, S100A7P3, OR4K17, OR5J2, OR6V1, CYP2A7P1, OR5V1, CBY2, RP11-583F24.4, CDX4, OR8G1, OR10D3, OR1G1, DEFB126, OR52E4, OR5AU1, GLYATL3, RP11-529P9.1, TRIM42, AC004899.3, KIR3DL3,
ZNF648, CPXCR1, OR2G3, OR10G8, TRAV1-1, OR4D10, VN1R4, OR51D1, DEFB119, FAM47A, LRRC52, EIF4E1B, KRTAP10-4, OR4D9, LGALS16, OR13C2, SLC22A12, TGIF2LX, RFX6, WFDC10A, PGLYRP3, OR10P1, ALOX15P2, FGF4, TMEM247,
TFAMP2, LRFN2, LINC02572, GPR31, RNF17, OR2AJ1, OR4L1, COL6A5, OR56A3, GRXCR1, MS4A18, OR4M1, NEUROG1, RP11-257I8.1, CRHR1, OR11G2, SLC22A7, CPLX2, TGM6, MORC1, TUBA3GP, NLRP4, ALPI, RP11-1137G4.4, PRG3,
OR6B2, PCARE, PCDH8, LRIT1, UMOD, TRAV29DV5, ADGRA1, RP11-1033H12.3, MYF6, MAS1L, CLEC6A, GOT1L1, AVPR1B, SPMIP7, PRSS56, PITPNM3, ZNF971P, TBATA, CLRN2, GSTA3, TMEM202, PRAMEF12, NPVF, H4C7, OR10H4,
AC254560.1, OR52K2, GPR149, SLC22A24, BPIFA1, HTR3D, GPR25, GARIN5B, USH1C, KRTAP10-11, OR6B1, CRCT1, NUP210P1, IGLV3-9, ADRA1B, NEU2, SIGLEC29P, TMEM174, OR2A14, KRTAP10-7, SCP2D1, PSKH2, OTOL1, OR51K1P, RP11-351O2.2,
AL022345.11, LRRC3B, TGM7, NKX6-3, DRD3, SPATS1, OR3A1, OR56B3P, IFNA2, OR3A4P, OR4K13, LCN9, SPATA31D1, SERPINA4, OR14K1, KRTAP4-11, OR51J1, RTL4, OR6K2, POU2AF2, OR2L5, LCE4A, RBBP8NL, OR9I1, WNT1,
ABCG8, PDHA2, SPINK2, IL25, LCN8, SEMG2, MAGEB4, HERC2P3, TGIF2LY, OR51F2, APCS, RP11-175G14.2, PLSCR5, PRR30, DSCR4, LCE2D, RTP2, SLC17A1, OR52A4P, OR52R1, OCM2, LRRTM1, RP11-93O17.1, TAS2R40, LRRC30

Transcription factor: NEUROG3 (neurogenin 3)
